Set: PMC9545041-PCMR-35-517-s005.xlsx-WGCNA modules-Down Yellow
Species: Homo sapiens
Database: Enrichr library Rummagene signatures
Study: PMC9545041
Set type: gene sets mined from supplementary tables of open-access papers
Resource: https://rummagene.com/

Labelled down (152):
DOCK5, CD151, DKK1, NFKB2, NRBP1, AHNAK, ITGA2, EPHA2, NRP1, COL12A1, CAV1, MT2A, CNN2, LCAT, MACF1, BCL3, RARG, SLC9A7, FOSL1, ITGB1, CAMK2N1, ALDH3A2, SEMA3A, TMTC3, SDC4,
TAX1BP3, BAG3, MVP, GPR176, FRMD6, TMEM132A, MT1X, S100A16, TRAM2, BACH1, CCN1, ECE1, IFITM2, TRIM8, OSMR, RUNX1, EHD2, CCDC102A, SKIL, KIFC2, GNAI2, CERCAM, DGKA, SPATS2L, SELENOM,
DRAP1, ZMIZ2, ANXA1, PPP1R16A, MCL1, ERRFI1, LOXL2, RBMS2, ARHGAP23, FZD2, ULBP2, STX1A, HEG1, ULBP1, SLC12A4, KCNG1, HMGA1, LASP1, HSPA5, ANTXR2, ULBP3, PMEPA1, DMWD, IFITM3, QSOX1,
IGFBP6, SMAGP, SLC2A1, WDFY2, RND3, PLOD2, FLNB, CDK6, FNDC3B, TRPC1, VASP, SPSB3, CRIM1, CEBPD, ALCAM, DNMBP, NNMT, TANK, PIAS3, RNF181, CCDC85B, STAT3, HYI, ELL2, DMPK,
SIX5, ADAM19, TMEM43, ITGA5, TICAM2, ELK3, FZD8, TNFRSF12A, TNFRSF1A, SMAD3, TPM1, POLD4, SYNPO, EFNB2, NUAK1, BCL6, TGM2, PTPRF, CSRNP1, WNT5A, RDH10, TRIM16, NECTIN2, SERPINB8, TRIM16L,
TPM2, CLCF1, MYL6, MTMR11, AXL, NHERF2, PDLIM7, EXT1, MAP4K4, CDH13, CNOT12, PLEC, TNIP1, MYOF, VEGFA, ZYX, TTC7A, HTR7, RRAS, TGFB1, SHC1, JUN, DPYD, ATP2B1, BCL9L,
KCTD11, LTBP3
